ITPR1 (Homo sapiens): relations recorded in curated interaction databases

ITPR1 interacts with ACTA1 (HPRD) [PMID 12480535]; AHCYL1 (IntAct/BioGRID/HPRD) [PMID 12525476, 27995898]; AKT1 (IntAct/DIP/BioGRID) [PMID 18250332, 24947355]; AMFR (BioGRID) [PMID 17502376]; ANLN (BioGRID) [PMID 31586073]; ARHGAP1 (HPRD) [PMID 14697242]; ATG16L1 (BioGRID) [PMID 30196744]; ATP2A1 (BioGRID) [PMID 34079125]; B3GAT1 (BioGRID) [PMID 34079125]; BANK1 (BioGRID/HPRD) [PMID 11782428]; BBOX1 (BioGRID) [PMID 33961781]; BCAP31 (BioGRID) [PMID 34079125]; BCL2 (BIND/IntAct/DIP/BioGRID/HPRD) [PMID 15613488, 16179951, 19706527]; BCL2L1 (BIND) [PMID 16179951]; BCL2L10 (IntAct) [PMID 27995898]; BECN1 (BioGRID) [PMID 22082873]; BRCA1 (BioGRID) [PMID 25645916]; BTF3 (BioGRID) [PMID 35271311]; CA8 (IntAct/BioGRID/HPRD) [PMID 12611586, 26186194, 28514442, 33961781]; CABP1 (BioGRID/HPRD) [PMID 12032348, 14570872, 14685260]; CABP2 (BioGRID) [PMID 33961781]; CALD1 (BioGRID) [PMID 35271311]; CALM1 (BioGRID) [PMID 17696464]; CALM2 (BioGRID) [PMID 17696464]; CALM3 (BioGRID) [PMID 17696464].
ITPR1 interacts with CALML3 (BioGRID) [PMID 33961781]; CAMK2D (IntAct/BioGRID) [PMID 29426014, 32707033]; CAMK2G (IntAct/BioGRID) [PMID 32707033]; CANX (BioGRID) [PMID 35271311]; CAPZA2 (IntAct/BioGRID) [PMID 26496610]; CAPZB (BioGRID) [PMID 35271311]; CCNB1 (HPRD) [PMID 16237118]; CDC42 (BioGRID) [PMID 31871319]; CDC6 (BIND) [PMID 16179951]; CDK1 (HPRD) [PMID 14635192]; CHMP4B (BioGRID) [PMID 31586073]; CNN1 (HPRD) [PMID 12480535]; CNPY3 (BioGRID) [PMID 36966971]; CRTC2 (IntAct/DIP) [PMID 22495310]; CTBP1 (IntAct) [PMID 31041561]; CTDNEP1 (IntAct/BioGRID) [PMID 27880917]; CTDP1 (IntAct/BioGRID) [PMID 31240132]; DCPS (BioGRID) [PMID 29478914]; DERL1 (BioGRID) [PMID 34079125]; DISC1 (IntAct) [PMID 31413325]; DNAJC1 (BioGRID) [PMID 33957083]; DNAJC16 (BioGRID) [PMID 33957083]; DNAJC25 (BioGRID) [PMID 33957083]; ECT2 (BioGRID) [PMID 31586073]; ELOVL5 (BioGRID) [PMID 34079125].
ITPR1 interacts with EMD (BioGRID) [PMID 34079125]; EPB41L1 (BioGRID/HPRD) [PMID 12676536]; ERBB2 (IntAct/BioGRID) [PMID 31980649]; ERLIN1 (BioGRID) [PMID 19240031, 35568199]; ERLIN2 (BioGRID) [PMID 17502376, 19240031, 25882839, 35568199]; ERP44 (IntAct) [PMID 15652484]; FANCD2 (BioGRID) [PMID 31180492]; FBXL14 (IntAct/BioGRID) [PMID 28514442, 33961781]; FGL2 (BioGRID) [PMID 33961781]; FKBP1A (BioGRID/HPRD) [PMID 8521476, 9346894, 16278292]; FKBP8 (BioGRID) [PMID 32877691]; FYN (HPRD) [PMID 8633244, 14761954]; GJD3 (BioGRID) [PMID 34079125]; GRM1 (HPRD) [PMID 9808459]; GTF2H5 (IntAct/BioGRID) [PMID 26496610]; HOMER1 (HPRD) [PMID 9808459]; HOMER2 (HPRD) [PMID 9808459]; HOMER3 (HPRD) [PMID 9808459]; HSD17B11 (BioGRID) [PMID 34079125]; HSD3B7 (BioGRID) [PMID 34079125]; HSPA9 (IntAct) [PMID 24947355]; IRAG1 (BioGRID/HPRD) [PMID 10724174, 12480535, 33961781]; ITPR3 (BioGRID/HPRD) [PMID 7559486, 35271311]; ITPRIP (HPRD) [PMID 16990268]; KIF14 (BioGRID) [PMID 31586073].
ITPR1 interacts with KIF20A (BioGRID) [PMID 31586073]; LAT (IntAct) [PMID 18056410]; LNPK (BioGRID) [PMID 34079125]; LYN (HPRD) [PMID 11782428]; MAGEA9 (BioGRID) [PMID 33961781]; MAGEA9B (BioGRID) [PMID 33961781]; NUP155 (BioGRID) [PMID 34079125]; OTULINL (BioGRID) [PMID 31056421]; PDE5A (IntAct/DIP) [PMID 18757735]; PLEC (IntAct/BioGRID) [PMID 30021884]; PLEKHA4 (BioGRID) [PMID 31091453]; PLK2 (IntAct/BioGRID) [PMID 26496610]; PLN (HPRD) [PMID 12480535]; PPIF (IntAct) [PMID 24947355]; PPP3CA (HPRD) [PMID 8521476]; PRKACA (BioGRID/HPRD) [PMID 8132598, 33957083]; PRKCD (BioGRID) [PMID 20395553]; PRKG1 (IntAct/DIP/BioGRID/HPRD) [PMID 8132598, 10724174, 12480535, 18757735]; PSMD2 (BioGRID) [PMID 17502376]; PXMP2 (BioGRID) [PMID 34079125]; RAB29 (IntAct/BioGRID) [PMID 28514442, 33961781]; RAB7A (BioGRID) [PMID 34432599]; RAC2 (BioGRID) [PMID 31871319]; RAC3 (BioGRID) [PMID 31871319]; RASEF (BioGRID) [PMID 33961781].
ITPR1 interacts with RHOA (BioGRID/HPRD) [PMID 12766172, 31871319]; RHOC (BioGRID) [PMID 31871319]; RHOG (BioGRID) [PMID 31871319]; RND2 (BioGRID) [PMID 31871319]; RNF170 (BioGRID) [PMID 25882839, 35568199]; RPN1 (BioGRID) [PMID 34079125]; RPN2 (BioGRID) [PMID 34079125]; RPS6KA5 (IntAct/BioGRID) [PMID 32707033]; RYR2 (HPRD) [PMID 12754204]; SCARB2 (IntAct/BioGRID) [PMID 30833792]; SDC2 (BioGRID) [PMID 12676536]; SEC61B (BioGRID) [PMID 34079125]; SEC62 (BioGRID) [PMID 34079125]; SGF29 (BioGRID) [PMID 33961781]; SIRT6 (BioGRID) [PMID 34244565]; SPEG (HPRD) [PMID 15652484]; SSR1 (BioGRID) [PMID 34079125]; ST7 (BioGRID) [PMID 29395067]; STARD13 (BIND/IntAct/BioGRID/HPRD) [PMID 14697242]; SYNPO (IntAct/BioGRID) [PMID 26496610]; TAFA4 (IntAct/BioGRID) [PMID 28514442, 33961781]; TESPA1 (IntAct/BioGRID) [PMID 26186194, 28514442, 33961781]; TGOLN2 (BioGRID) [PMID 35696571]; TMPRSS11B (BioGRID) [PMID 34709727]; TMPRSS4 (BioGRID) [PMID 34709727].
ITPR1 interacts with TMT1A (BioGRID) [PMID 34079125]; TRIM25 (BioGRID) [PMID 29117863]; TRPC1 (BioGRID) [PMID 14505576]; TRPC2 (BioGRID) [PMID 14505576]; TRPC3 (BioGRID/HPRD) [PMID 9853757, 14505576]; TRPC4 (BioGRID/HPRD) [PMID 11163362, 14505576]; TRPC5 (BioGRID) [PMID 14505576]; TRPC6 (BioGRID) [PMID 14505576]; UFD1 (BioGRID) [PMID 17502376]; VCP (BioGRID) [PMID 19240031]; VDAC1 (IntAct) [PMID 24947355]; VIRMA (BioGRID) [PMID 29507755]; VMP1 (IntAct/BioGRID) [PMID 30833792]; ZDHHC5 (IntAct) [PMID 31402609].
ITPR1 is in a complex with RHOA (CORUM) [PMID 12766172]; TRPC1 (CORUM) [PMID 12766172].